# Ethylnitrosourea

Organism: Homo sapiens
Source: Harmonizome dataset CTD Gene-Chemical Interactions
Set type: chemical
Association: gene-chemical associations by manual literature curation
Measurement: association by literature curation

Genes (184):
FAH, HRAS, ADGRV1, LTA, TP53, ALK, DYNC2H1, NPR3, INSR, RPL27A, STAT1, CYSLTR2, IFT172, APC, CHRND, RAB3A, ITPKB, KCNJ11, PMCH, GNAQ, GPR33, RELN, MGMT, NR1D1, NTRK2,
NR0B2, DYNC1H1, JAG1, TYRP1, SIM1, PJVK, PCSK5, HR, OTOP1, RAB23, BDNF, BCAT2, GATA1, DRD1, POLQ, GJA8, OPRM1, IGF1R, LRP5, MYO6, MTOR, CD83, STX2, CD59, SLC6A3,
SLC4A1, SMO, NPY2R, PAX6, TTC21B, IKZF1, MYOC, ADRA2B, JAK3, GGT1, NLGN3, MC3R, HTT, PLCG2, KCNJ8, SMAD2, IFT88, CD36, GJB1, SMAD4, CDKN2A, EDNRB, LEPR, NFYA, FSHR,
SCN8A, RHO, CACNA1A, MYB, ARCN1, PIGA, ATRX, PAX3, ABCG5, CELSR1, SLC6A8, GNRHR, ADGRF4, FOXF2, CARD11, FREM1, OTOF, SLC6A4, CACNA2D2, UGDH, SEMA3C, GLI3, GSTT1, KCNE1, GCK,
GRPR, ZIC2, KCNQ1, PTEN, MYO7A, ANKRD11, PTPRC, TWIST1, MC4R, TBX6, RPRD1A, GRID2, CHRM5, AVPR1A, HECTD1, LAMA2, FOXN1, EMX2, CCKBR, MIR96, LDHA, PMP22, FECH, MYO5A, ALG5,
PDE6B, DMD, PKD1, NPY4R, BMP5, DCBLD2, DST, GJA1, KIF3A, NSUN7, GRIK1, XRCC3, NCAPH2, KRAS, GNAS, OPRL1, EGFR, KISS1R, KIT, DISP1, GNA11, GJB2, ARL13B, JCHAIN, ZAP70,
NMUR2, HPRT1, ZFPM2, NUP133, TLR9, ERBB2, LHCGR, MSH6, BRWD1, DBH, POMT1, RGS2, NOS1, OCA2, TYR, HSP90AB1, NCKAP1, NTS, PINK1, GATA6, COL4A1, PCDH15, CRYAA, HOXD12, CHRNA6,
SYP, MSH2, KRT71, GRM8, TICAM1, TH, RASGRF1, LARGE1, AFF1

Link: http://ctdbase.org/detail.go?type=chem&acc=D005038
